# positive regulation of mitochondrial translation

Organism: Schizosaccharomyces pombe
Source: Gene Ontology annotations
Aspect: biological process
Evidence codes: IBA biological aspect of ancestor; ISS sequence or structural similarity

Any process that activates or increases the frequency, rate or extent of the chemical reactions and pathways resulting in the formation of proteins by the translation of mRNA in a mitochondrion.

Genes annotated directly (1):
- tac1 (cytochrome C oxidase subunit I translational activator): involved in, ISS; IBA

Further genes annotated to more specific terms (1):
ppr4

Identifier: GO:0070131
Synonyms: positive regulation of mitochondrial protein anabolism; positive regulation of mitochondrial protein biosynthesis; positive regulation of mitochondrial protein formation; positive regulation of mitochondrial protein synthesis
Parent terms: is a positive regulation of translation; is a regulation of mitochondrial translation
Regulates: positively regulates mitochondrial translation
Child terms with annotated genes: positive regulation of mitochondrial translational initiation (1)
